Therapeutic Target Database, clinical trial target

Drugs by highest clinical status
Phase 2: Lufironil (modulator)
Phase 1: SAFIRONIL (modulator)

Function: Catalyzes the post-translational formation of 4-hydroxyproline in -Xaa-Pro-Gly- sequences in collagens and other proteins.
EC number: EC 1.14.11.2
Class: Paired donor oxygen oxidoreductase
Synonyms: Prolyl 4-hydroxylase subunit alpha-1; Procollagenproline,2oxoglutarate4dioxygenase subunit alpha1; Procollagen-proline,2-oxoglutarate-4-dioxygenase subunit alpha-1; P4HA; 4PH alpha1; 4-PH alpha-1
Gene: P4HA1
Target: Prolyl 4-hydroxylasesubunit alpha-1 (P4HA1)
